Relations of Homo sapiens TRIM42 in curated interaction databases, through Pathway Commons

TRIM42 interacts with ADAMTSL4 (IntAct/BioGRID) [PMID 25416956]; AIRIM (IntAct/BioGRID) [PMID 25416956]; AQP1 (IntAct/BioGRID) [PMID 32296183]; ARMC7 (IntAct/BioGRID) [PMID 25416956]; ARNT2 (IntAct/BioGRID) [PMID 24722188]; ARRDC3 (IntAct/BioGRID) [PMID 25416956]; ATG9A (IntAct/BioGRID) [PMID 32296183]; AXIN1 (BioGRID) [PMID 26871637]; BACH2 (IntAct/BioGRID) [PMID 32296183]; BEX2 (IntAct/BioGRID) [PMID 25416956]; CARD9 (IntAct/BioGRID) [PMID 25416956]; CATSPER1 (IntAct/BioGRID) [PMID 32296183]; CBY2 (IntAct/BioGRID) [PMID 25416956]; CCDC120 (IntAct/BioGRID) [PMID 32296183]; CCDC24 (IntAct/BioGRID) [PMID 32296183]; CCDC33 (BioGRID) [PMID 25416956]; CDCA7L (IntAct/BioGRID) [PMID 25416956]; CEP70 (IntAct/BioGRID) [PMID 25416956]; CERK (IntAct/BioGRID) [PMID 32296183]; CHCHD2 (IntAct/BioGRID) [PMID 32296183]; CHRD (IntAct/BioGRID) [PMID 32296183]; CREB5 (IntAct/BioGRID) [PMID 32296183]; CYSRT1 (IntAct/BioGRID) [PMID 32296183]; EFEMP2 (IntAct/BioGRID) [PMID 32296183]; EFHC2 (IntAct/BioGRID) [PMID 25416956].
TRIM42 interacts with EMD (IntAct/BioGRID) [PMID 25416956, 25910212]; FAM124B (IntAct/BioGRID) [PMID 32296183]; FAM90A1 (IntAct/BioGRID) [PMID 32296183]; FBLN1 (IntAct/BioGRID) [PMID 32296183]; FCHO1 (IntAct/BioGRID) [PMID 32296183]; FNDC3B (IntAct/BioGRID) [PMID 32296183]; GLI1 (IntAct/BioGRID) [PMID 25416956]; GLRX3 (IntAct/BioGRID) [PMID 25416956]; GLYCTK (IntAct/BioGRID) [PMID 25416956]; GNE (IntAct/BioGRID) [PMID 32296183]; GOLGA2 (IntAct/BioGRID) [PMID 25416956]; GUCD1 (IntAct/BioGRID) [PMID 32296183]; HOXA1 (IntAct/BioGRID) [PMID 25416956, 32296183]; HOXC8 (IntAct/BioGRID) [PMID 32296183]; HSD3B7 (IntAct/BioGRID) [PMID 32296183]; IGFN1 (IntAct/BioGRID) [PMID 32296183]; IHO1 (IntAct/BioGRID) [PMID 25416956]; IKZF3 (IntAct/BioGRID) [PMID 25416956]; IL16 (IntAct/BioGRID) [PMID 32296183]; IQUB (IntAct/BioGRID) [PMID 25416956]; KCTD9 (IntAct/BioGRID) [PMID 25416956, 32296183]; KLHL38 (IntAct/BioGRID) [PMID 25416956, 32296183]; KPRP (IntAct/BioGRID) [PMID 32296183]; KRT13 (IntAct/BioGRID) [PMID 25416956]; KRT15 (IntAct/BioGRID) [PMID 25416956].
TRIM42 interacts with KRT34 (IntAct/BioGRID) [PMID 32296183]; KRT40 (IntAct/BioGRID) [PMID 25416956]; KRTAP10-1 (BioGRID) [PMID 32296183]; KRTAP10-3 (BioGRID) [PMID 25416956]; KRTAP10-5 (IntAct/BioGRID) [PMID 32296183]; KRTAP10-7 (IntAct/BioGRID) [PMID 25416956]; KRTAP10-8 (IntAct/BioGRID) [PMID 32296183]; KRTAP10-9 (IntAct/BioGRID) [PMID 25416956]; KRTAP12-2 (IntAct/BioGRID) [PMID 32296183]; KRTAP2-3 (BioGRID) [PMID 32296183]; KRTAP2-4 (IntAct/BioGRID) [PMID 32296183]; KRTAP26-1 (IntAct/BioGRID) [PMID 25416956]; KRTAP3-2 (IntAct/BioGRID) [PMID 25416956]; KRTAP4-2 (IntAct/BioGRID) [PMID 25416956]; KRTAP4-4 (IntAct/BioGRID) [PMID 32296183]; KRTAP4-5 (IntAct/BioGRID) [PMID 32296183]; KRTAP5-11 (IntAct/BioGRID) [PMID 32296183]; KRTAP5-7 (IntAct/BioGRID) [PMID 32296183]; KRTAP9-3 (IntAct/BioGRID) [PMID 32296183]; L3MBTL2 (IntAct/BioGRID) [PMID 25416956]; LCE1A (IntAct/BioGRID) [PMID 32296183]; LCE1B (IntAct/BioGRID) [PMID 32296183]; LCE1C (IntAct/BioGRID) [PMID 32296183]; LCE1D (IntAct/BioGRID) [PMID 32296183]; LCE1E (IntAct/BioGRID) [PMID 32296183].
TRIM42 interacts with LCE1F (IntAct/BioGRID) [PMID 32296183]; LCE2A (IntAct/BioGRID) [PMID 32296183]; LCE2B (IntAct/BioGRID) [PMID 32296183]; LCE2C (IntAct/BioGRID) [PMID 32296183]; LCE2D (IntAct/BioGRID) [PMID 32296183]; LCE3A (IntAct/BioGRID) [PMID 32296183]; LCE3C (IntAct/BioGRID) [PMID 32296183]; LCE3D (IntAct/BioGRID) [PMID 32296183]; LCE3E (IntAct/BioGRID) [PMID 32296183]; LCE4A (IntAct/BioGRID) [PMID 32296183]; LCE5A (IntAct/BioGRID) [PMID 32296183]; LNX1 (IntAct/BioGRID) [PMID 32296183]; LONRF1 (IntAct/BioGRID) [PMID 25416956, 32296183]; LZTS2 (IntAct/BioGRID) [PMID 25416956]; MAGOHB (IntAct/BioGRID) [PMID 25416956]; MAPKBP1 (IntAct/BioGRID) [PMID 32296183]; MEIS2 (IntAct/BioGRID) [PMID 32296183]; MEOX2 (IntAct/BioGRID) [PMID 25416956, 32296183]; MFAP1 (IntAct/BioGRID) [PMID 25416956]; MGAT5B (BioGRID) [PMID 32296183]; MID2 (IntAct/BioGRID) [PMID 25416956]; MTUS2 (IntAct/BioGRID) [PMID 25416956]; MVP (BioGRID) [PMID 24722188]; NBPF19 (BioGRID) [PMID 32296183]; NEK8 (IntAct/BioGRID) [PMID 32296183].
TRIM42 interacts with NOTCH2NLA (IntAct/BioGRID) [PMID 25416956, 32296183]; NOTCH2NLC (IntAct) [PMID 32296183]; OTX1 (IntAct/BioGRID) [PMID 32296183]; PCSK5 (IntAct/BioGRID) [PMID 32296183]; PHLDA1 (BioGRID) [PMID 32296183]; PLSCR1 (IntAct/BioGRID) [PMID 25416956]; PLSCR4 (IntAct/BioGRID) [PMID 32296183]; PNMA1 (IntAct/BioGRID) [PMID 25416956]; POU4F2 (IntAct/BioGRID) [PMID 32296183]; PPP1CA (IntAct/BioGRID) [PMID 19389623]; PRKAB2 (IntAct/BioGRID) [PMID 32296183]; PROP1 (IntAct/BioGRID) [PMID 32296183]; PSMA1 (IntAct/BioGRID) [PMID 25416956]; PSMD9 (IntAct/BioGRID) [PMID 25416956]; PTGER3 (IntAct/BioGRID) [PMID 25416956]; R3HDM2 (IntAct/BioGRID) [PMID 32296183]; RAMAC (IntAct/BioGRID) [PMID 25416956]; RCOR3 (IntAct/BioGRID) [PMID 25416956]; RUNX1T1 (IntAct/BioGRID) [PMID 25416956]; SCNM1 (IntAct/BioGRID) [PMID 25416956]; SHFL (IntAct/BioGRID) [PMID 32296183]; SLIT1 (IntAct/BioGRID) [PMID 32296183]; SMARCC1 (IntAct/BioGRID) [PMID 32296183]; SMCP (IntAct/BioGRID) [PMID 32296183]; SPAG8 (IntAct/BioGRID) [PMID 32296183].
TRIM42 interacts with SPRED1 (IntAct) [PMID 32814053]; SSX2IP (IntAct/BioGRID) [PMID 25416956]; STK16 (IntAct/BioGRID) [PMID 25416956, 32296183]; TASOR2 (IntAct/BioGRID) [PMID 25416956]; TCAF1 (IntAct/BioGRID) [PMID 32296183]; TFAP2D (IntAct/BioGRID) [PMID 32296183]; TLX3 (IntAct/BioGRID) [PMID 32296183]; TMEM150A (IntAct/BioGRID) [PMID 32296183]; TRAF1 (IntAct/BioGRID) [PMID 25416956]; TRAF2 (IntAct/BioGRID) [PMID 25416956]; TRAPPC2 (IntAct) [PMID 25416956]; TRAPPC2B (BioGRID) [PMID 25416956]; TRIM23 (IntAct/BioGRID) [PMID 25416956]; TRIM27 (IntAct/BioGRID) [PMID 25416956]; TXNDC5 (BioGRID) [PMID 25416956]; VGLL3 (IntAct/BioGRID) [PMID 32296183]; VPS37A (IntAct/BioGRID) [PMID 25416956]; VWC2L (IntAct/BioGRID) [PMID 32296183]; YIPF3 (IntAct/BioGRID) [PMID 32296183]; YWHAQ (IntAct/BioGRID) [PMID 25416956, 31515488]; YY1 (IntAct/BioGRID) [PMID 32296183]; ZBTB1 (IntAct/BioGRID) [PMID 25416956]; ZNF330 (IntAct/BioGRID) [PMID 32296183]; ZNF414 (IntAct/BioGRID) [PMID 32296183].